FMR1
Homo sapiens, Harmonizome dataset Pathway Commons Protein-Protein Interactions

fragile X mental retardation 1. The protein encoded by this gene binds RNA and is associated with polysomes. The encoded protein may be involved in mRNA trafficking from the nucleus to the cytoplasm. A trinucleotide repeat (CGG) in the 5' UTR is normally found at 6-53 copies, but an expansion to 55-230 repeats is the cause of fragile X syndrome. Expansion of the trinucleotide repeat may also cause one form of premature ovarian failure (POF1). Multiple alternatively spliced transcript variants that encode different protein isoforms and which are located in different cellular locations have been described for this gene. [provided by RefSeq, May 2010] (NCBI Entrez Gene Database, 2332)

Link: http://www.ncbi.nlm.nih.gov/gene/2332
Set type: interacting protein
Association: protein-protein associations from low-throughput or high-throughput protein-protein interaction data
Measurement: association by data aggregation

Genes (979):
A1CF, ACAD11, ACIN1, ACLY, ACSM2B, ACTB, ACTC1, ACTN1, ACTN3, ACTR2, ACTR3, AGO1, AGO2, AHNAK, AIFM1, AIMP1, AIMP2, AKAP1, AKAP8, AKAP9, ALKBH5, ALKBH7, ALYREF, ANAPC5, ANKFY1,
ANXA2, AP2A1, AP2B1, AP2M1, APBA3, API5, AQR, ARHGEF2, ARPC2, ARRB1, ARSB, ASB2, ASCC2, ASCC3, ASF1A, ASF1B, ASPH, ATAD3A, ATAD3B, ATG2A, ATG9A, ATP5F1A, ATP5F1B, ATP5F1C, ATP5F1D,
ATP5PB, ATP5PD, ATP9A, ATXN2L, AUH, AZI2, BAG3, BAIAP2L1, BAZ1A, BCAS2, BCLAF1, BICD1, BMS1, BRD8, BRI3BP, BUD23, BUD31, BYSL, C19orf53, C1QBP, CALCOCO2, CALD1, CAPRIN1, CAPZB, CASC3,
CAVIN1, CAVIN3, CCAR1, CCDC106, CCDC191, CCDC86, CCDC88C, CCDC9, CDC16, CDC40, CDC42, CDC42BPG, CDC5L, CELF1, CGN, CHCHD1, CHD4, CHERP, CHM, CHTF18, CHTOP, CIRBP, CKAP4, CKAP5, CLASP2,
CLCF1, CLTC, CNBP, CNN1, CNP, CNTRL, COIL, COL17A1, COLGALT1, COPA, COPB2, COPG2, CPSF1, CPSF2, CPSF6, CPSF7, CPT1A, CRNKL1, CRYBG1, CSDE1, CSE1L, CSNK1A1, CSNK2A1, CSTF1, CSTF2,
CSTF3, CTCF, CTNNB1, CTNND1, CTTN, CWC15, CWC22, CWC27, CWF19L1, CYFIP1, CYFIP2, DAP3, DARS1, DARS2, DAZAP1, DBN1, DBR1, DDOST, DDRGK1, DDX1, DDX17, DDX18, DDX21, DDX23, DDX27,
DDX28, DDX39A, DDX39B, DDX3X, DDX3Y, DDX41, DDX42, DDX46, DDX47, DDX5, DDX50, DDX54, DDX55, DDX56, DDX6, DECR1, DECR2, DEK, DHCR24, DHX15, DHX16, DHX30, DHX36, DHX8, DHX9,
DICER1, DIMT1, DIS3, DKC1, DLGAP4, DLX4, DNAH2, DNAJB11, DNAJC13, DNAJC9, DNTTIP1, DOK6, DPY30, DTYMK, DUS3L, DYNC1I1, EBNA1BP2, EDC4, EEF1A1, EEF1A2, EEF1E1, EFTUD2, EHHADH, EIF2A, EIF2S1,
EIF2S2, EIF2S3, EIF3A, EIF3B, EIF3C, EIF3D, EIF3E, EIF3F, EIF3G, EIF3H, EIF3I, EIF3K, EIF3L, EIF3M, EIF4A1, EIF4A3, EIF4B, EIF4E, EIF4G1, EIF4G3, EIF4H, EIF5B, ELAVL1, EMG1, EML4,
EP400, EPB41, EPB41L1, EPB41L5, EPRS1, EPS15L1, ERH, ESF1, ESR1, ESR2, ESYT1, ESYT2, EWSR1, EXOSC10, EXOSC4, EXOSC5, EXOSC6, FAM120A, FAR1, FASTKD2, FBL, FGFBP1, FIP1L1, FLG, FLG2,
FLNA, FLNB, FLNC, FSD2, FTSJ3, FUBP1, FUBP3, FUS, FXR1, FXR2, FYTTD1, G3BP1, G3BP2, GCC2, GEMIN2, GEMIN4, GEMIN5, GFAP, GIGYF1, GLYR1, GNB1, GNB2, GNB3, GNB4, GNL2,
GNL3, GOLGA2, GOLGA3, GOLGA4, GPATCH4, GRWD1, GSN, GSPT1, GTF2I, GTF3C1, GTF3C2, GTF3C3, GTF3C4, GTF3C5, GTPBP10, GTPBP4, GVINP1, H1-10, H1-2, H1-3, H1-4, H1-5, H2AC1, H2AC7, H2BC12L,
H2BC7, H3-4, H4C6, HABP4, HACD3, HADHA, HADHB, HARS2, HCFC1, HCFC2, HDAC1, HDAC2, HDLBP, HEATR4, HEXIM1, HMMR, HNF4A, HNRNPA0, HNRNPA1, HNRNPA1L2, HNRNPA2B1, HNRNPA3, HNRNPAB, HNRNPC, HNRNPCL1,
HNRNPD, HNRNPDL, HNRNPF, HNRNPH1, HNRNPH2, HNRNPH3, HNRNPK, HNRNPL, HNRNPLL, HNRNPM, HNRNPR, HNRNPU, HNRNPUL1, HNRNPUL2, HP1BP3, HPSE, HR, HSD17B4, HSP90AB1, HSPA1B, HSPA5, HSPA6, HSPA8, HSPA9, HSPD1,
HTATSF1, IARS1, IFI16, IGF2BP1, IGF2BP2, IGF2BP3, IKBKE, ILF2, ILF3, IMMT, INA, INCA1, INTS1, IQGAP1, IRF3, JUP, KANK2, KARS1, KATNAL2, KCTD12, KHDRBS1, KHSRP, KIF2A, KPNA2, KPNB1,
KRI1, KRT1, KRT14, KRT16, KRT9, LACTB, LAD1, LAMA5, LAMB1, LARP1, LARP1B, LARP4, LARP4B, LARS1, LAS1L, LDHA, LDHB, LETM1, LIG3, LIMA1, LIMS1, LONP1, LRPPRC, LRRC1, LRRC59,
LSM1, LSM14A, LSM2, LSM3, LSM6, LSM7, LUC7L3, LUZP2, LYAR, MAGOH, MAGOHB, MAGT1, MAP1B, MAP4, MAPT, MARK2, MARS1, MATR3, MAVS, MCF2L, MCM3, MCM4, MCM5, MED1, MED12,
MED13, MED14, MED16, MED17, MED23, MED24, MED27, MED4, MEOX1, MGME1, MIB1, MICU2, MIDEAS, MKI67, MLLT1, MOGS, MOV10, MPHOSPH10, MPO, MRM1, MRPL11, MRPL12, MRPL15, MRPL18, MRPL40,
MRPL41, MRPL44, MRPL45, MRPS11, MRPS12, MRPS14, MRPS15, MRPS17, MRPS18B, MRPS18C, MRPS2, MRPS21, MRPS22, MRPS23, MRPS26, MRPS27, MRPS28, MRPS31, MRPS34, MRPS35, MRPS5, MRPS7, MRPS9, MSH2, MTA2,
MTDH, MTHFD1, MTHFD1L, MTPAP, MTREX, MYBBP1A, MYH1, MYH13, MYH14, MYH4, MYH7, MYH7B, MYH9, MYL6, MYLK2, MYO1B, MYO1C, MYO1D, MYO3B, MYO5A, MYO6, NAA38, NAP1L1, NARS1, NAT10,
NBPF8, NCAPD3, NCBP1, NCOA3, NEBL, NEFH, NELFB, NELFE, NIPSNAP1, NKRF, NOA1, NOB1, NOC2L, NOC3L, NOC4L, NOLC1, NOM1, NONO, NOP14, NOP16, NOP2, NOP53, NOP56, NOP58, NOP9,
NPM1, NRF1, NRIP1, NSUN2, NUCLEOLIN, NUDT21, NUFIP1, NUFIP2, NUMA1, NUP153, NUP205, NUSAP1, NXF1, OBSL1, OPTN, PA2G4, PABPC1, PABPC1L, PABPC3, PABPC4, PABPC5, PABPN1, PAK1IP1, PARP1, PBRM1,
PCBP1, PCBP2, PECR, PEG10, PEG3, PELP1, PES1, PGAM5, PHB1, PHB2, PIK3R4, PIP, PKP3, PLCD3, PLEC, PLK1, PLOD3, PLRG1, PNN, PNO1, PNPLA6, POLD1, POLD3, POLDIP3, POLR1A,
POLR1C, POLR1E, POLR1G, POLR2A, POLR2B, POLR2C, POLR2D, POLR2E, POLR2H, POLR2I, POLR3A, POLR3C, POLRMT, POM121, POP1, POTEE, PPIE, PPIG, PPIL4, PPP1CA, PPP1R10, PPRC1, PRDX3, PRDX4, PREPL,
PRKAA1, PRKAB1, PRKAB2, PRKAG1, PRKDC, PRKRA, PRMT1, PROSER2, PRP4K, PRPF19, PRPF3, PRPF31, PRPF4, PRPF6, PRPF8, PRPH, PRRC2A, PRRC2C, PSIP1, PSMD1, PSMD12, PSPC1, PTBP1, PTBP3, PTCD3,
PTPN23, PUF60, PUM1, PUM3, PURA, PURB, PUS1, PUS7, PWP1, PYM1, QARS, RAC1, RACK1, RALY, RANBP2, RANBP9, RARS1, RARS2, RASAL3, RB1CC1, RBBP4, RBBP5, RBBP7, RBM10, RBM14,
RBM15, RBM19, RBM22, RBM25, RBM26, RBM27, RBM28, RBM3, RBM39, RBM42, RBM43, RBM47, RBM8A, RBMX, RBMXL2, RECQL, RFC1, RFC2, RFC4, RFC5, RIMS2, RMDN3, RNMT, RNPS1, ROCK2,
RPF2, RPL10, RPL10A, RPL11, RPL12, RPL13, RPL13A, RPL13AP3, RPL14, RPL15, RPL17, RPL18, RPL18A, RPL19, RPL21, RPL22, RPL23, RPL23A, RPL24, RPL26, RPL26L1, RPL27, RPL27A, RPL28, RPL29,
RPL3, RPL31, RPL32, RPL35, RPL36, RPL36A, RPL36AL, RPL37, RPL37A, RPL38, RPL3L, RPL4, RPL5, RPL6, RPL7, RPL7A, RPL8, RPLP0, RPLP2, RPN1, RPN2, RPP30, RPP38, RPS10, RPS11,
RPS12, RPS13, RPS14, RPS15, RPS15A, RPS16, RPS17, RPS18, RPS2, RPS20, RPS21, RPS23, RPS24, RPS25, RPS26, RPS27, RPS27L, RPS28, RPS29, RPS3, RPS3A, RPS4X, RPS4Y1, RPS4Y2, RPS5,
RPS6, RPS6KB1, RPS7, RPS8, RPS9, RPSA, RRBP1, RRP1, RRP12, RRP1B, RSL1D1, RTCA, RTCB, RTRAF, RUVBL1, RUVBL2, S100A10, SAFB2, SAP18, SART1, SART3, SCAF1, SCN1A, SCYL2, SDAD1,
SEC31B, SEMG2, SENP3, SEPTIN2, SEPTIN7, SEPTIN9, SERBP1, SF3A1, SF3A2, SF3A3, SF3B1, SF3B2, SF3B3, SF3B4, SF3B5, SFPQ, SGPL1, SHMT2, SHOC2, SHROOM3, SIN3A, SIPA1L2, SIRT7, SLC1A3, SLC25A3,
SLC25A5, SLC27A2, SLC3A2, SLC7A6, SLIRP, SLTM, SMARCA5, SMARCC1, SMARCC2, SMC1A, SMN2, SMTN, SND1, SNRNP200, SNRNP40, SNRNP70, SNRPA, SNRPA1, SNRPB, SNRPB2, SNRPC, SNRPD1, SNRPD2, SNRPD3, SNW1,
SON, SOX15, SPAG5, SPATS2L, SPOUT1, SPRR1B, SPTAN1, SPTBN1, SPTBN2, SREK1, SRP14, SRP9, SRPK1, SRPK2, SRPRB, SRRM1, SRRM2, SRSF1, SRSF10, SRSF11, SRSF12, SRSF2, SRSF3, SRSF4, SRSF5,
SRSF6, SRSF7, SRSF8, SRSF9, SSB, SSBP1, SSR1, SSR4, STAU1, STK31, STRAP, SUB1, SUPT16H, SUPT5H, SURF6, SUZ12, SYNCRIP, SYNE1, SYNGAP1, TAF15, TANK, TARDBP, TARS2, TBK1, TBKBP1,
TBL2, TCOF1, TCP1, TDRD3, TDRD5, TEX10, TF, TFAM, TFB2M, TFRC, THOC6, THRAP3, TIA1, TIAL1, TJP1, TMEM109, TMEM214, TMPO, TOE1, TOGARAM1, TOP1, TOP2A, TOP2B, TOX4, TP53,
TRA2A, TRA2B, TRAF2, TRIM24, TRIM25, TRIM28, TRIM29, TRIP12, TRMT112, TRMT2A, TRMT6, TRMT61A, TSLIG3A, TSLIG3B, TSR1, TTC21B, TUBA1A, TUBA1B, TUBB, TUFM, TXLNA, U2AF1, U2AF2, U2SURP, UBA52,
UBAP2L, UBB, UBC, UBD, UBE2I, UBN1, UBR3, UBTF, UFL1, UNC45A, UPF1, USP10, USP39, UTP14A, UTP23, UTP3, VIM, VMAC, VPS41, WDR18, WDR36, WDR6, WDR62, WNK4, XAB2,
XRCC1, XRCC5, XRCC6, XRN2, YARS2, YBX1, YBX3, YTHDC1, YTHDF2, YTHDF3, YWHAQ, ZBP1, ZC3H11A, ZC3H13, ZC3H14, ZC3H15, ZC3H18, ZC3H4, ZC3HAV1, ZCCHC3, ZCCHC8, ZFP91, ZFR, ZNF326, ZNF512B,
ZNF638, ZNF787, ZRANB2, ZSWIM9
